Organism: Homo sapiens
Source: ChEA3 tissue library, prostate
Content: genes co-expressed with the factor in samples of this tissue

Co-expressed genes (300):
MGC2752, SMDT1, RPL12P12, RMND5B, MESD, DGCR6, PPP1R27, PHKG1, SPDYE7P, RP11-130L8.3, JMJD8, RPL23AP38, RPL23AP57, SRPK2P1, METRN, SUN3, BRICD5, CCDC74BP1, FUZ, DEGS2, CTU1, PTGDR2, RP11-315D16.2, ST13P2, ST13P15,
SHC1P2, RP11-734E19.1, MIEN1, RP11-36C20.1, P2RY11, DGAT1, RP11-23E10.4, RP11-345J4.5, NPM1P4, SIX3, YWHAEP1, RSPH9, RPF2, SH2D7, SLC39A4, RP4-785G19.2, DNASE2, GINS2, RP11-290O12.1, CTC-479C5.12, DHRS7B, DNAJC17, GP1BB, B3GNT4, GBP1P1,
RPL23AP31, RNASEK-C17orf49, RP11-480O10.2, RP11-48B14.1, RPL12P42, RPL21P122, RP5-928E24.4, RP11-356M20.2, TM7SF2, DPP6, DBIL5P, SLC25A48, RPL12P27, RP1-296G17.3, LL0XNC01-131B10.2, CSTL1, SUPT4H1, RP11-692M12.5, HMGB1P1, RP11-10G12.2, RP11-542C16.2, FAM221B, DNAJC30, MTND4P30, LYPD4,
RPL5P9, DND1, PURA, FOXH1, PPP1R14D, RPS26, RPL12P13, MMAB, YBX1P1, CRLF2, GS1-309P15.4, THOC2, BRD7P2, LIN7B, TTC36, RP11-24B13.2, GGTA2P, POLD4, AIPL1, SNRNP48, FRG1FP, COPS6, EMILIN3, AC009950.1, NR1I3,
TEKT3, RP11-578F21.4, TIMM50, SLA2, RP11-983G14.3, CABP7, SLC60A2P1, RAD9A, FAM133DP, MPV17L2, HMGB1P5, ALKBH7, FUT2BP, AD000671.6, SLC49A3, C17orf67, EIF5AL1, RPS8P10, OAZ1, TMEM223, CCDC34, OR7E14P, QTGAL, PIGM, CTD-2192J16.22,
RP11-3B12.4, GABBR2, RP11-434D2.9, RPL13AP6, RP11-820K3.2, NDUFS6, GCDH, ANAPC7, ZNF257, AC111200.2, TRMT2A, RPL5P12, EPN3, RPL5P24, FRG1CP, TBCAP3, FAM78A, MMP24, CCL15, ECE2, MGMT, ZNF414, PSMD10P2, AL354828.1, ST13P3,
RP11-354K4.1, BNIP3P1, CTC-484M2.1, RP11-90O23.1, OR8B6P, RP11-259G18.1, RP11-113I24.1, AC008686.1, ANKRD19P, ANKRD16, HMGN1P37, PPM1N, CD72, SHCBP1L, CIMIP2A, KRTAP5-4, HMGN1P38, LIPT2, TIMM8B, CCDC174, MYL10, CTC-260F20.3, RXFP1, PAICSP1, ENOX2,
TIMM22, RP11-93O17.2, ZNF771, RPSAP75, PECR, MNS1, GPATCH1, DALRD3, COA8, AC004953.1, LSMEM2, TYW2, STK16, NAP1L6P, ARHGAP19-SLIT1, NENF, RPGRIP1, MRGBP, ALKBH4, RPL13AP3, RP11-234N17.1, SLC5A2, RP11-1081M5.3, RWDD4P2, GCC1,
ZNF526, DNAJB12, TIMM13, CMB9-22P13.1, HDDC2, SIL1, RP11-701I24.1, CWF19L2, KLLN, FDX2, SLC7A9, AC091492.2, FIBP, MEA1, NR2C2AP, TMEM239, CTC-454I21.3, TRAPPC5, EIF2S2P2, TREX2, RP11-804M7.1, RAB13, WDR55, GAGE1, POLR3K,
MRPS11, PRMT7, PIGX, PIPSL, MXD3, HS3ST1, ITFG2, SRP72P1, SLC13A1, CHST5, SNRNP35, CCDC107, STOML1, ODAPH, RP11-43P5.1, DLEC1, ARID3A, USP27X, C1orf35, BAIAP3, CENPK, RPL13, GRK4, NPB, HMGN1P14,
FAM110A, EXOSC9, IFT122, SLC46A1, PHKG2, FRG1EP, ZNF90P3, NTMT1, CCDC59, POLR2L, BCDIN3D, RPL12P19, RPS11P6, HMGN2P3, KCTD19, NKPD1, POLR1G, RP11-54D18.4, SYT14, AC129778.2, SRP72, RP11-628J14.1, U47924.6, RSU1P2, TENT4B,
ANKRD20A17P, MED16, RPL13A, CTD-2090I13.3, PRPF40A, EIF2S2P4, ZNF428, GFER, AC007192.4, PDE6B, GOLGA6L5P, SMC3, RP11-29H23.5, MTCO1P25, RP11-64B16.2, RP11-344P13.3, FMO9P, PTRH1, UBE2D4, PRRG3, SLC37A4, ZNRD2, RP11-443I9.1, ARL14EP, MIXL1

Transcription factor: FOXP3 (forkhead box P3)
